Gene list: positive regulation of cellular process
Species: Homo sapiens
Database: Harmonizome dataset GO Biological Process Annotations 2023
Description: Any process that activates or increases the frequency, rate or extent of a cellular process, any of those that are carried out at the cellular level, but are not necessarily restricted to a single cell. For example, cell communication occurs among more than one cell, but occurs at the cellular level. (Gene Ontology, GO_0048522)
Link: http://amigo.geneontology.org/amigo/term/GO_0048522
Set type: biological process
Association: gene-biological process associations from curated gene annotations
Measurement: association by literature curation

Genes (595):
H3-5 VHL NEUROD4 ZNF639 SMARCA2 RHOG IFNG AMH DBF4B SPAG5 PHPT1 PROX1 SINHCAF CHRNA7 BRD9 NTN1 CIB1 CCDC117 PRDX3 ADRA1D CCL14 SMARCB1 GCNT2 IL4 EPB41L4B
FCGR2B MMP14 EPOR RPL17 GDF9 MEIS2 TGM1 SERTAD1 ARID2 HPN MAPT EGR4 CD81 LIF IL12B TGFB2 HBA1 SFRP1 CDK2 F2R GAB2 MCTS1 FN1 SOX4 IRS2
RYR2 CEP43 TSPYL5 TGFBR1 EDN3 DDX49 CD47 ZNF268 HBG1 CAV1 FGF21 TBX3 CSNK2A3 TIMP1 CLEC7A RELA SPDYA RPS6KA1 TLR2 CSF2 BST1 CSF1 CCN2 AXIN2 IL34
C8orf17 SPHK1 SLC44A4 IL9 LAMA1 EZH2 TGFB1 PRKD2 S1PR2 CDK4 HEMK2 MARCHF7 DYNAP CEACAM6 LAMB2 CNOT8 ECHDC3 TMEM250 GLP2R DDRGK1 IL2 FTMT CRLF2 PPP1R13L TNFSF13
CLCF1 NOTCH1 RNF187 PTHLH TNF MAGEA4 SLC35F6 LILRA2 DPF3 REG1A C6orf89 RHOD CDC7 FGF16 FLCN CRKL FGF18 TENM4 HES1 GSK3B EDN1 FLT4 ARID1B DOT1L EGFR
MATK DICER1 EPO MYL1 NID1 HES5 TAF9B BCL7B EREG REG3A TPM1 EIF4G2 ADRA2A HSP90AB1 ROMO1 MYC PGF LGI1 DPF1 EPHA1 TJP1 HBG2 PRSS2 TLR4 PTPRJ
ZNF703 EXOSC2 TNFRSF18 RPS4X HTR2B ZFP36 PRR5 S1PR3 ATM HCFC1 BMP2 DLX2 SFRP2 NCBP1 IL7 NRG1 CCDC25 C1QBP PARD3 LAMA2 STX3 CXCL16 GAREM1 HOXC10 MAZ
BRAT1 IL12RB2 PRMT1 INSM1 CAPN1 PBRM1 IL12A SHC1 HDGFL2 PDCD10 NPM1 TNFRSF11A NACC1 LIFR IL11 SUPV3L1 EMP2 IL7R ADAM17 ITGAV XBP1 DUSP26 AIF1 MVD CNTF
HBZ MDM2 SAPCD2 IER5 TNXB GID8 TGFA TFE3 P4HB TTK KIF20B CX3CL1 GHRHR FGF20 ERBB2 IL31RA LRP5 MLXIPL H3-3A AKT2 SIRPG DUOX1 SRF LRP6 AKAP6
TRPM4 HRAS MLST8 INS ASIC2 EAPP POU3F3 DLX1 PHIP BCL2 HP GREM1 BTC PFDN1 FOLR2 PTK6 CSPP1 TPPP TEAD1 DDX3X CDKN2AIP SCAND3 SLC30A2 PKHD1 IL21
TSC22D1 FLT3 OSM ZFP36L1 DYNC1H1 SMARCD3 NUMA1 RAD23A IL3 MTPN RTKN2 EXOSC9 NAP1L1 SERPINF2 BICRA EPCAM DNAJA2 EDN2 TSLP CCPG1 TCIRG1 NCCRP1 VIP RPRD1B CEP131
CDCA7L ITGB1BP1 MAPK8 MAPKAP1 NANOGP8 HTR1A HBE1 ADGRG1 FXN PHF10 LAMC2 NKX3-1 GRK5 SMARCE1 RPS6 CIDEB GLI1 PSMD10 CAPNS1 SHANK2 NAMPT TSLIG3A CDC123 CTSH INSR
WNT3A CCL21 FSHB CDC42 DPP4 BCL7C MEIS3P2 USP47 VEGFA TBC1D8 NEUROD1 FUT7 FOXM1 MECP2 KMT2D CACUL1 TWIST1 IGF1R IBSP CCND2 SMARCA4 TFAP2B RPS9 HYAL1 TIPIN
SLC25A33 TGM2 CXCL12 THBS1 LGMN ARID1A ADAM8 KIF14 TBX1 KLHL22 RPS6KA3 HBEGF CITED2 SIRT1 IL15 CST7 MST1R TSPAN31 SHH BICRAL MEIS3P1 CLEC11A IL1B BIRC5 TNFSF18
CXCR2 KDM4C TNPO1 CNOT7 RICTOR CRIPTO SLC25A5 TRIM32 CALR VEGFC PTN BCL7A AKR1B1 CHRD FKBP1B INO80 ASH2L PAK1 SLAMF1 BMP5 CSNK2A1 VIPR1 PRODH PTGFR PA2G4
LILRP2 PDGFB NUPR1 CIAO1 CR1 YAP1 AREG CNOT6L NTRK3 IL6R GHRH CCR7 EPHA4 WNT2 CCKBR WWTR1 HDAC2 PHB1 COPS9 ANKRD17 ZPR1 TCL1A AZU1 EIF4G1 SRPK2
TIAM1 LAMC1 IRS1 HBB TSHR OSR2 ITGAX AKR1C2 GRN PPP3CA NEDD9 HPR MTOR MDK SIRT2 TMEM102 NOP2 FER CRLF1 PRL KITLG MARK4 SAA1 SMARCD1 FGFR4
RARA DLL1 FGF3 CHP2 MTLN FGFR1 LEF1 IL6ST EFNB2 GNAI2 SSR1 PDGFRA ZFHX3 PRAME CD86 SOX9 FGF2 VEGFD S100A8 DUOX2 TSLIG3B IL11RA ACTL6B CCL5 CNOT6
AQP11 CDH3 SCX ADAM10 DNPH1 TNFSF4 CGA IGF2 COX17 THPO EGF KRAS ACTL6A FGFR3 PRKAA2 EPGN PTK2B FOSL1 ZNF16 LAMB1 FLT3LG PTPN6 FBXO5 RNF10 TGFB3
REG1B PRKAA1 CNBP BAMBI FGF4 HDAC4 CUL3 TRIM21 TAL1 PABIR1 ACTB POU3F2 HMGN5 DERL2 FGF17 PDGFA CFAP20 DHPS ISL1 ACER2 HAS2 FGF9 C1QTNF8 UFL1 TGFBR2
ACER3 IGF1 FGF23 LYN CHEK1 NCMAP IL6 KRT6A NKX2-6 PTK2 SMARCC1 MYRF POU4F2 SS18 S100A13 ESM1 FAF1 CTNNB1 STX4 FGF6 MFSD2A PDGFRB FGF8 GPER1 OSMR
DHX36 SLC6A6 REG3G POFUT2 PDGFD CTF1 PLA2G1B CSF1R WNT1 CAVIN1 NKX2-5 HBD CAPN10 FGF5 KDR PTEN MAPK15 FGF1 AKR1C3 LACRT MEIS1 ERBB4 SERPINB3 GDNF PRKCA
FGF7 PDGFC CSF3 BRD7 SMARCC2 CDC25B FGF22 SMARCD2 NTRK2 SPOCK2 CCAR1 AKT1 EXOSC4 BMP4 HCLS1 ERBB3 MAP1A FGF19 TNFRSF1B NTF3 S100B RPTOR HDAC1 NRDC SDCBP
HILPDA NOX1 RPS15A STAMBP FASTKD4 RAB25 ARMC12 CCL19 DUOXA2 CLDN5 CXCL5 AVPR1A BMP6 FGFR2 S100A9 FRMD5 PRTN3 HCK PRC1 EGR2
